UDP-glucose:hexose-1-phosphate uridylyltransferase activity
Drosophila melanogaster, Gene Ontology annotations

Catalysis of the reaction: alpha-D-galactose 1-phosphate + UDP-D-glucose = alpha-D-glucose 1-phosphate + UDP-D-galactose.

Identifier: GO:0008108
Parent terms: is a uridylyltransferase activity
Aspect: molecular function
Evidence codes: IBA biological aspect of ancestor; IEA electronic annotation; IMP mutant phenotype; ISS sequence or structural similarity

Genes annotated directly (1):
- Galt (Galactose-1-phosphate uridylyltransferase): enables, IMP PMID:20519569; IMP PMID:27562100; IEA; ISS; 1 more
